Organism: Mus musculus
Source: Mouse Genome Informatics, Mammalian Phenotype annotations of single-gene genotypes

Genes whose perturbation gives this phenotype (1):
- Ednra (endothelin receptor type A): Ednra<tm6(Edn1)Hku>/Ednra<+> PMID:19017795

Further genes annotated to more specific terms (24):
Cacna1s Otx2 Zeb1 Tgfb2 Zic3 Npr2 Spry2 Zfhx4 Idua Br Ror2 Rspo2 Pax9 Far Gsc Gli2 Chrd Dlx6 Prkra Hhat Trps1 Ptch1 Tbx1 Dlx5

Phenotype: abnormal mandibular ramus morphology
any structural anomaly of the upturned perpendicular extremity of the mandible
Identifier: MP:0010150
Synonyms: abnormal mandible ramus morphology
Parent terms: is a abnormal mandible morphology
Child terms with annotated genes: abnormal mandibular coronoid process morphology (20); abnormal mandibular condyloid process morphology (18)
